uterus fibrosis
Mus musculus, Mouse Genome Informatics, Mammalian Phenotype annotations of single-gene genotypes

invasion of fibrous connective tissue into the uterus, often resulting from inflammation or injury

Identifier: MP:0013398
Synonyms: metra fibrosis; metral fibrosis; uterine fibrosis
Parent terms: is a abnormal uterus morphology

Genes whose perturbation gives this phenotype (1):
- Cdh5 (cadherin 5): Cdh5<tm1.1Ics>/Cdh5<tm1.1Ics> PMID:24858856
